Organism: Mus musculus
Source: miEAA, NPInter mature

microRNAs (8):
mmu-miR-204-5p, mmu-miR-293-5p, mmu-miR-290a-5p, mmu-miR-205-5p, mmu-miR-292a-5p, mmu-miR-7670-3p, mmu-miR-211-5p, mmu-miR-193a-3p

microRNA set: 2810430I11Rik
